# Gilbert syndrome

Organism: Rattus norvegicus
Source: Rat Genome Database disease ontology annotations
Evidence codes: ISO sequence orthology

A bilirubin metabolic disorder that involves elevated levels of unconjugated bilirubin as bilirubin is not being conjugated as a result of reduced glucuronyltransferase activity.

Genes annotated directly (6):
- Ugt1a1 (UDP glucuronosyltransferase family 1 member A1): ISO from OMIM; ISO from CTD PMID:10421657
- Ugt1a2 (UDP glucuronosyltransferase 1 family, polypeptide A2): ISO from ClinVar PMID:10412811
- Ugt1a3 (UDP glycosyltransferase 1 family, polypeptide A3): ISO from ClinVar PMID:10412811
- Ugt1a6a (UDP glucuronosyltransferase family 1 member A6a): ISO from ClinVar PMID:23290513; ISO from ClinVar PMID:25741868
- Ugt1a8 (UDP glucuronosyltransferase family 1 member A8): ISO from ClinVar
- Ugt1a9 (UDP glucuronosyltransferase family 1 member A9): ISO from ClinVar PMID:10412811; ISO from ClinVar PMID:23290513

Identifier: DOID:2739
Synonyms: Arias type hyperbilirubinemia; constitutional hyperbilirubinemia; constitutional liver dysfunction; Familial Nonhemolytic Jaundice; Gilbert's Disease; Gilbert's Syndrome
Parent terms: is a bilirubin metabolic disorder; is a Hereditary Hyperbilirubinemia
